Organism: Homo sapiens
Source: Harmonizome dataset HPO Gene-Disease Associations
Set type: phenotype
Association: gene-phenotype associations by mapping disease genes to disease phenotypes
Measurement: association by data aggregation

Genes (22):
- MTHFR (methylenetetrahydrofolate reductase)
- SLC25A13 (solute carrier family 25 member 13)
- SUOX (sulfite oxidase)
- CTH (cystathionine gamma-lyase)
- SKIC3 (SKI3 subunit of superkiller complex)
- MAT1A (methionine adenosyltransferase 1A)
- CTNS (cystinosin, lysosomal cystine transporter)
- SLC7A9 (solute carrier family 7 member 9)
- LMBRD1 (LMBR1 domain containing 1)
- FAH (fumarylacetoacetate hydrolase)
- ADK (adenosine kinase)
- GNMT (glycine N-methyltransferase)
- MTR (5-methyltetrahydrofolate-homocysteine methyltransferase)
- HCFC1 (host cell factor C1)
- CBS (cystathionine beta-synthase)
- MMACHC (metabolism of cobalamin associated C)
- MMADHC (metabolism of cobalamin associated D)
- SLC3A1 (solute carrier family 3 member 1)
- AHCY (adenosylhomocysteinase)
- MOCS1 (molybdenum cofactor synthesis 1)
- ABCD4 (ATP binding cassette subfamily D member 4)
- MTRR (5-methyltetrahydrofolate-homocysteine methyltransferase reductase)

Set: abnormality of sulfur amino acid metabolism
An abnormality of a sulfur amino acid metabolic process. (Human Phenotype Ontology, HP_0004339)
Link: http://compbio.charite.de/hpoweb/showterm?id=HP:0004339
